# inviable elongated mononucleate monoseptate vegetative cell

Organism: Schizosaccharomyces pombe
Source: PomBase single-locus phenotype annotations

A cell phenotype in which a cell is inviable, contains a single septum, has one nucleus in the septated cell, and is elongated.

Genes whose perturbation gives this phenotype (4):
- toe3 (transcription factor): toe3+ (wild_type, Overexpression, microscopy) PMID:23695302
- prp16 (ATP-dependent RNA helicase Prp16): prp16-F528S (amino_acid_mutation, Not assayed or wild type, microscopy) PMID:30810475
- dad5 (DASH complex subunit Dad5): dad5+ (wild_type, Overexpression, microscopy) PMID:23695302
- SPOM_SPAC11D3.06 (MatE family transporter): SPAC11D3.06+ (wild_type, Overexpression, microscopy) PMID:23695302

Further genes annotated to more specific terms (2):
nuc2 tbf1

Identifier: FYPO:0001917
Synonyms: inviable elongated mononucleate monoseptate cell during vegetative growth; inviable long monoseptate mononucleate cell; lethal; elongated mononucleate monoseptate vegetative cell
Parent terms: is a inviable mononucleate monoseptate vegetative cell with anucleate compartment; is a inviable septated vegetative cell with abnormal cell morphology; is a inviable elongated mononucleate vegetative cell; is a elongated monoseptate vegetative cell
Child terms with annotated genes: inviable elongated mononucleate vegetative cell with mislocalized septum (1); inviable swollen elongated mononucleate vegetative cell with normally localized septum (1)
